Set: Sperm plasma membrane
Species: Homo sapiens
Database: Enrichr library Jensen COMPARTMENTS
Set type: proteins located in a subcellular compartment
Resource: http://compartments.jensenlab.org/

Genes (121):
ABCB1, ABCB9, ACE, ACR, ACRBP, ACRV1, ADAM2, ADAM20, ADAM7, ADCY3, AKR1C1, ALB, ANXA11, ANXA5, ATP1A4, ATP2B4, ATP5F1E, B4GALNT2, B4GALT1, BANF1, BPI, C6orf58, CALM1, CALM2, CALM3,
CD244, CD52, CD79A, CD9, CEP57, CLNK, CNOT3, CPLX2, CPVL, CRISP1, CRISP2, CSN1S1, CSNK2B, CUBN, DCSTAMP, DCXR, DEFB126, DPY19L2, DPY30, DSE, EDIL3, EHF, EPPIN, EQTN, FOXL2,
GCNT1, GCNT2, GCNT4, GLB1L3, GLIPR1L1, GPX4, GPX5, GSTCD, HSPA1L, HSPA9, HYOU1, ITIH4, IZUMO1, KCND1, KCNK5, KCNK9, KCNU1, KLK11, LALBA, LTF, MED29, MFGE8, MIF, MIF4GD, MOSPD2,
MYOF, NAGA, NDUFAB1, NPC2, NPTN, PAEP, PAQR7, PCSK4, PCSK7, PEBP1, PGR, PKDREJ, PPA1, PPRC1, PRDM10, PRDX5, PRKCSH, RAB3A, RAP2A, SCNN1D, SELENBP1, SEMG1, SERPINB9, SFTA3, SGMS2,
SHBG, SLPI, SMIM1, SORD, SPA17, SPAG9, SPAM1, SRRM1, STX1B, SULT1A1, SULT1A2, SYPL1, TEX101, TRIM33, VCL, XK, ZP1, ZP2, ZP3, ZP4, ZPBP
